outer dynein arm
Gallus gallus, Gene Ontology annotations

Outer arm structure present on the outer doublet microtubules of ciliary and flagellar axonemes. Outer dynein arms contain 2-3 heavy chains, two or more intermediate chains and a cluster of 4-8 light chains. Inner and outer dynein arms have different functions in the generation of microtubule-based motility.

Identifier: GO:0036157
Synonyms: outer dynein arm complex
Parent terms: is a axonemal dynein complex
Aspect: cellular component
Evidence codes: IBA biological aspect of ancestor; IEA electronic annotation

Genes annotated directly (4):
- DNAH5L (dynein axonemal heavy chain 5-like): part of, IBA
- DNAI1 (dynein axonemal intermediate chain 1): part of, IBA; IEA
- DNAI2 (dynein axonemal intermediate chain 2): part of, IBA
- DNAH8 (dynein axonemal heavy chain 8): part of, IBA

Genes annotated directly: part of, IEA (5):
- CCDC103 (coiled-coil domain containing 103)
- DNAH17 (dynein axonemal heavy chain 17)
- DNAH5 (dynein axonemal heavy chain 5)
- DYNC1I2 (dynein cytoplasmic 1 intermediate chain 2)
- NME8 (NME/NM23 family member 8)
